GO term: receptor clustering
Species: Caenorhabditis elegans
Database: Gene Ontology annotations
Description: The receptor metabolic process that results in grouping of a set of receptors at a cellular location, often to amplify the sensitivity of a signaling response.
Identifier: GO:0043113
Parent terms: is a protein localization to membrane
Child terms with annotated genes: neurotransmitter-gated ion channel clustering (4)
Aspect: biological process
Evidence codes: IBA biological aspect of ancestor; IEA electronic annotation; IMP mutant phenotype; ISS sequence or structural similarity

Genes annotated directly (5):
- dlg-1 (Disks large homolog 1): involved in, IBA
- unc-104 (Kinesin-like protein unc-104): involved in, IMP PMID:12684444
- agr-1 (Agrin): involved in, IEA
- syd-2 (Liprin-alpha): involved in, ISS PMID:10517634
- Y57G11C.22 (PRKCA-binding protein): involved in, IBA

Further genes annotated to more specific terms (4):
frm-3, lin-2, lin-46, moc-1
